Set: NCI-H460 cell
Species: Homo sapiens
Database: Enrichr library Tissue Protein Expression from ProteomicsDB
Set type: proteins with high abundance in a cell line or tissue by mass spectrometry
Resource: https://www.proteomicsdb.org/

Genes (301):
ANKDD1A, CENPK, MAGEA1, C15orf61, ZNF469, TSPYL3, RMI2, NFIA, PDILT, TMEM63C, PPFIA2, BRIP1, ANAPC10, DHRS13, GNB5, ARMCX4, PRSS33, GRAMD1B, SYTL4, POLR3E, GATAD1, ADRB3, TMEM151A, ZNF493, SI,
DDX59, SLC9C2, BHLHE23, PPM1D, RFX5, RIPK4, MSH4, B4GALT3, FAM162B, SLC44A4, SLC26A11, ZDHHC12, PPP1R13B, CACNA2D3, TRIM68, TIPIN, DRC7, GABPB2, MTHFSD, CEP85, ENTPD3, ATRNL1, GIMAP8, WDR90, TNFRSF11A,
RASD1, HPDL, GRIK4, SMOX, PDE3B, DISC1, FAM218A, GJA5, CEP20, CARD14, MAML3, TEX30, BBLN, ZNF43, DEFB1, GTPBP8, NR0B1, MOSPD1, POU2F1, SRARP, MKRN3, LRRC45, POLR1H, ORC6, FIRRM,
DTL, ZNHIT3, VIT, ABCG2, ZNF483, WDR76, IRAK3, ACCSL, DOT1L, MID1IP1, MGAT4B, SLC39A6, ID1, CNGA1, ATF4, PTGS2, SAP30L, PDE4D, TIMM17A, ANKRD35, FBRSL1, METTL14, SLC27A5, COXFA4L2, ANKRD20A8P,
STRA13, MUC13, ZKSCAN1, OSMR, RADX, RPP25, RWDD3, SHLD2, NRG2, FAM182A, TNKS, ZNF277, SNX22, RBM7, RAB39B, ZNF184, CAMKMT, POLR3F, FAM20C, OAS1, C8orf34, SCARA5, NAALADL1, FLVCR1, WDR17,
POLD4, KBTBD6, OLFML2A, ATP2B3, CPLX2, POLE2, SDR9C7, ZNF142, POLR3H, SH2D2A, CNTN5, RAB34, SRGN, MNS1, RNASEK, HUNK, ZNF251, ALAS1, PDP2, SLC16A4, RBL2, TMEM242, ZBTB42, KIFC3, CAPN14,
TCTN3, LRRC38, KIAA0513, ZBTB35, TMPRSS9, CA7, EEF1AKMT1, SKP2, KCTD3, LRRIQ4, OTUD5, DNAH6, SLC39A8, CMTM4, TNFRSF10A, KPNA5, BCL11B, TMEM208, BRPF3, DNAJC30, PYGO2, IL12B, CCRL2, TRIT1, RFLNB,
RNF17, TRNAU1AP, ABCC2, GRID2, CENPS, NOTCH3, CNTN4, RAB3C, CYP4F11, RBFOX1, CACNA1S, LDAF1, GALNT14, DESI2, TLCD3A, UBA52, FASTKD3, KRT81, FMN2, ANAPC15, HILPDA, WWC2, FOXRED2, CXCL1, HFE,
EAF1, MYCN, CLDN9, KLK8, OTOGL, PRELID1, LRP10, RPAIN, DDX12P, FOLH1B, WDFY2, ADAMTS17, RNF113A, ETV7, GPR174, METTL21A, MARCHF2, SLC39A3, C2orf42, EPC1, SIX2, IL13RA2, TOP3A, PSMC3IP, TTC39C,
C6orf132, TMEM232, COL6A6, SASH1, ZSCAN18, ANXA10, TMEM18, WDR62, LRRC31, GK5, PRMT7, RNF26, XPR1, RGS2, THNSL2, PET117, ZDHHC16, EIF1AY, RCOR3, IFRD1, NSL1, SYT17, LRRC46, CCDC71, FANCA,
HHEX, KCNG1, SEMA5B, MOCOS, RASSF3, IMMP2L, CYP1B1, NLRP10, CCNC, PLEKHB2, ANKRD26, GRIP2, MAST1, ERCC1, CCDC81, CDH10, EFNA5, WRAP73, SREBF2, ANGPTL7, TRPM2, IL31RA, RDH12, EZH2, TMEM131L,
FGFBP3, SHC4, BPIFB4, PLB1, DDIT4, SDHAF3, NRSN2, USP44, ENTPD6, ZNF41, DPP10, OPTC, KDM4A, CDC45, OR2L8, AKR1C1, SIX1, ZNF273, RIOK1, MAP3K9, PDSS1, ST6GAL2, IL17RA, ANKRD40, CBX4,
HAO2
